Kinase: PAK3/Pak3
Species: Rattus norvegicus
Database: PTMsigDB
Category: kinase substrate sites curated by PhosphoSitePlus

Substrates and sites (3):
- Gria1 (glutamate ionotropic receptor AMPA type subunit 1): S863
- Map2k1 (mitogen activated protein kinase kinase 1): S298
- Pak3 (p21 (RAC1) activated kinase 3): S50; T421; S139
